# leukodystrophy, demyelinating, adult-onset, autosomal dominant, atypical

Organism: Homo sapiens
Source: GenCC gene-disease validity submissions

Genes (1):
- LMNB1 (lamin B1): strong (autosomal dominant, PanelApp Australia) PMID:16951681 PMID:19151023

Identifier: MONDO:0700286
